Organism: Homo sapiens
Source: Harmonizome dataset Pathway Commons Protein-Protein Interactions
Set type: interacting protein
Association: protein-protein associations from low-throughput or high-throughput protein-protein interaction data
Measurement: association by data aggregation

Genes (1464):
AAK1, AAMP, AARS1, ABAT, ABCF1, ACAA1, ACACA, ACAD11, ACAD9, ACADM, ACAT1, ACLY, ACO2, ACOX1, ACTA1, ACTA2, ACTB, ACTBL2, ACTC1, ACTG2, ACTN1, ACTN3, ACTN4, ACTR3, ADAR,
AFDN, AFG3L2, AGL, AGO1, AGO2, AGO3, AHCY, AHNAK, AHSA1, AIFM1, AKAP9, ALB, ALDH1B1, ALDH2, ALDH3A2, ALDH9A1, ALDOA, ALDOC, ALYREF, AMPD1, ANAPC1, ANAPC5, ANK2, ANKFY1, ANP32A,
ANP32B, ANXA1, ANXA2, ANXA4, ANXA7, AP2A1, AP2A2, AP2B1, AP3B2, AP3D1, APEX1, APLP1, APOBEC3B, ARF1, ARG1, ARHGAP1, ARHGAP17, ARHGAP21, ARHGAP32, ARHGEF11, ARHGEF12, ARHGEF4, ARHGEF6, ARNT, ARPC2,
ARPC4, ARPC5, ARPC5L, ARR3, ARRB1, ARRB2, ASB2, ASNS, ATG16L1, ATG2A, ATG3, ATG4A, ATG4B, ATG7, ATIC, ATP1A1, ATP1A2, ATP1A3, ATP2A2, ATP5F1A, ATP5F1B, ATP5F1C, ATP5MG, ATP5PO, ATP6V1G2,
ATR, ATXN2L, AURKA, AZGP1, BACH2, BAG2, BAG4, BASP1, BCAS2, BCKDHA, BCL2L2-PABPN1, BCLAF1, BEND5, BICD1, BOLA2, BRD8, BRIX1, BSN, BTK, BUB3, BYSL, BZW1, C10orf90, C18orf32, C1QBP,
C8orf33, CAD, CALD1, CALM1, CALML5, CALR, CAMK2D, CAND1, CANX, CAPN1, CAPZA1, CAPZA2, CAPZB, CARM1, CAT, CBR3, CBS, CCAR1, CCDC106, CCNA2, CCNE1, CCT2, CCT3, CCT4, CCT5,
CCT6A, CCT7, CCT8, CD81, CDC16, CDC37, CDC5L, CDC73, CDCA4, CDK13, CDK2, CDK3, CDK4, CDK5, CDK7, CDKN1A, CDKN1B, CDSN, CENPF, CEP55, CEP57, CEP76, CFL1, CGGBP1, CGN,
CHCHD2, CHD4, CHM, CHRM4, CHTOP, CHUK, CIRBP, CIZ1, CKAP4, CKB, CKS1B, CLASP2, CLCF1, CLIC1, CLINT1, CLNS1A, CLPX, CLTA, CLTB, CLTC, CLTCL1, CMAS, CNDP2, CNGA3, CNN1,
CNN3, COA6, COPA, COPB1, COPB2, COPG1, COPG2, COPRS, COPS5, COPS6, CORO1C, COXFA4, CPA1, CPAP, CPNE1, CPNE8, CPSF1, CPSF6, CPT1A, CRKL, CS, CSE1L, CSN2, CSNK1A1L, CSNK2A1,
CSNK2A2, CSNK2B, CSTA, CSTB, CTBP1, CTBP2, CTNNA1, CTNNB1, CTNND1, CTPS1, CTSA, CTSD, CTTN, CUL1, CUL2, CUL3, CUL4A, CUL4B, CUL5, CUL9, CWC15, CWC27, CYB5R4, CYP2C8, CYP4Z2P,
DAGLB, DAP3, DARS1, DARS2, DAZAP1, DBN1, DCAF1, DCD, DCPH1, DCUN1D1, DDA1, DDB1, DDOST, DDX1, DDX17, DDX19A, DDX19B, DDX20, DDX21, DDX24, DDX27, DDX39A, DDX39B, DDX3X, DDX3Y,
DDX4, DDX41, DDX5, DDX50, DENND3, DGAT2L7P, DGKE, DGKG, DGKH, DGKZ, DHRS2, DHX15, DHX29, DHX30, DHX36, DHX57, DHX8, DHX9, DKC1, DLAT, DLD, DLGAP4, DLST, DMD, DNAAF4,
DNAH3, DNAJA1, DNAJA2, DNAJA3, DNAJB1, DNAJB11, DNAJC10, DNAJC7, DNM1, DNM1L, DNTTIP1, DOCK7, DOK1, DOK7, DPF2, DPY30, DSC2, DSG1, DSG4, DSP, DTD1, DUT, DYNC1H1, DYNC1LI1, DYNLL1,
EBNA1BP2, ECH1, ECPAS, EDC4, EEF1A1, EEF1A1P5, EEF1B2, EEF1D, EEF1G, EEF2, EFTUD2, EIF2A, EIF2AK2, EIF2AK4, EIF2B1, EIF2B2, EIF2B3, EIF2B4, EIF2B5, EIF2S3, EIF3A, EIF3CL, EIF3E, EIF3F, EIF3H,
EIF3I, EIF3M, EIF4A1, EIF4B, EIF4EBP3, EIF4G3, EIF5A, EIF5A2, EIF5AL1, EIF6, EIPR1, ELAVL1, EMG1, ENO1, ENO2, EPB41L3, EPB41L5, EPDR1, EPPK1, EPRS1, ERCC4, ERG, ERH, ESR1, ESR2,
ESYT1, ETFA, EWSR1, EXOSC1, EXOSC10, EXOSC2, EXOSC3, EXOSC4, EXOSC9, EZR, F7, F8, FAF1, FAM120A, FAM151B, FAM91A1, FASN, FAU, FBL, FBXO25, FERMT2, FIP1L1, FIS1, FKBP1A, FLCN,
FLG, FLG2, FLNA, FLNB, FLNC, FMR1, FNIP1, FNTA, FOXK1, FOXK2, FTO, FTSJ3, FUS, FYCO1, G3BP1, G3BP2, G6PD, GABARAP, GABARAPL1, GABARAPL2, GANAB, GAPDH, GAR1, GARS1, GART,
GCN1, GFAP, GGH, GIGYF1, GLA, GLO1, GM2A, GMDS, GMPPA, GMPS, GNB1, GNB2, GNB3, GNB4, GNL2, GNL3, GOLGA2, GOLGA3, GOLGA4, GOT1, GPC4, GPC6, GPI, GRB2, GRSF1,
GRWD1, GSN, GSPT1, GSTP1, GTF2I, GTF3C1, GTF3C3, GTF3C4, GTF3C5, GTPBP4, GUCY2F, GYG1, GYS1, H1-0, H1-1, H1-10, H1-2, H1-3, H1-4, H1-6, H2AC12, H2AC13, H2AC14, H2AC19, H2AC20,
H2AC21, H2AC25, H2AC4, H2AC6, H2AC7, H2AJ, H2AX, H2AZ2, H2BC12, H2BC12L, H2BC13, H2BC14, H2BC15, H2BC17, H2BC18, H2BC21, H2BC5, H2BC7, H2BC9, H3-3A, H3-4, H3-5, H3C15, H3C2, H4C6,
HACD3, HADHA, HADHB, HARS1, HAT1, HAUS2, HAX1, HBA2, HBD, HCFC1, HCFC2, HDAC1, HDAC2, HDHD5, HDLBP, HEATR4, HEBP2, HERC2, HLA-B, HNRNPA0, HNRNPA1, HNRNPA2B1, HNRNPA3, HNRNPAB, HNRNPC,
HNRNPCL1, HNRNPD, HNRNPDL, HNRNPF, HNRNPH1, HNRNPH2, HNRNPH3, HNRNPK, HNRNPL, HNRNPM, HNRNPR, HNRNPU, HNRNPUL1, HNRNPUL2, HP1BP3, HPRT1, HR, HRNR, HSD17B10, HSD17B4, HSDL2, HSP90AA1, HSP90AA2P, HSP90AB1, HSP90AB2P,
HSP90B1, HSPA1B, HSPA1L, HSPA4, HSPA4L, HSPA5, HSPA6, HSPA7, HSPA8, HSPA9, HSPB1, HSPD1, HSPE1, HSPH1, HTATSF1, HUWE1, HYOU1, IARS1, IDH1, IDH2, IGF2BP1, IGF2BP2, IGF2BP3, IGHG2, IGHM,
IGKV1-5, IGSF8, IKBKG, ILF2, ILF3, IMPDH2, INA, INPP4B, IPO5, IPO7, IQCB1, IQGAP1, IQGAP2, IQSEC1, IRF3, IRGQ, IRS4, ISG15, ITCH, JUN, JUP, KARS1, KATNAL2, KBTBD6, KCNAB1,
KCNH2, KCTD3, KCTD9, KDM1A, KEAP1, KHDRBS1, KHSRP, KIF26A, KIF2C, KIF3A, KIF5B, KLHL12, KLHL7, KPNA1, KPNA2, KPNA5, KPNA6, KPNB1, KRI1, KRT1, KRT10, KRT13, KRT14, KRT16, KRT17,
KRT18, KRT19, KRT2, KRT24, KRT27, KRT3, KRT31, KRT33B, KRT35, KRT4, KRT5, KRT6A, KRT6B, KRT6C, KRT71, KRT75, KRT76, KRT77, KRT78, KRT8, KRT80, KRT82, KRT85, KRT9, KTN1,
KYAT3, KYNU, LAD1, LANCL1, LARP1, LAS1L, LBR, LDHA, LDHB, LEO1, LETM2, LGALS3BP, LGALS7B, LGMN, LGR4, LIMA1, LIN7A, LLGL1, LMNA, LONP1, LRP11, LRP1B, LRP4, LRRC1, LRRC15,
LRRC47, LRRC59, LRRK2, LSM2, LTV1, LUC7L2, LYAR, MACC1, MAD1L1, MAMDC2, MAN1B1, MAP1A, MAP1B, MAP1LC3A, MAP1LC3B, MAP1S, MAP3K1, MAP3K14, MAP3K3, MAP3K7, MAP3K8, MAP4, MAP7, MAP7D1, MAPK1,
MAPK6, MAPK8, MARCKS, MARK2, MARS1, MAT2A, MATR3, MCCC2, MCM2, MCM3, MCM4, MCM5, MDH2, MED1, MED12, MED13, MED14, MED16, MED17, MED23, MED24, MED27, MED4, MGMT, MIDEAS,
MIF, MMP2, MOB1A, MOGS, MOV10, MPP2, MPRIP, MRPL12, MRPL17, MRPL44, MRPL45, MRPS11, MRPS14, MRPS15, MRPS2, MRPS21, MRPS22, MRPS23, MRPS27, MRPS28, MRPS31, MRPS35, MRPS5, MRPS9, MSH6,
MTA1, MTA2, MTAP, MTHFD1, MTHFD1L, MTPN, MTREX, MYBBP1A, MYCBP2, MYH1, MYH10, MYH14, MYH9, MYL12A, MYL12B, MYL6, MYL6B, MYLK2, MYO1B, MYO1C, MYO3B, MYO5A, MYO5C, MYOCD, NAA10,
NACA, NAE1, NAP1L1, NAP1L4, NASP, NAT10, NBPF8, NBR1, NCBP1, NCOA3, NCOA5, NCOA7, NDUFS1, NEDD4, NEDD8, NEFH, NEK1, NEK9, NFKB1, NFKB2, NFX1, NHERF1, NIF3L1, NIP7, NIPSNAP1,
NIPSNAP2, NISCH, NKRF, NKTR, NME1, NME2, NME4, NOC3L, NOLC1, NOM1, NONO, NOP10, NOP2, NOP56, NPEPPS, NPM1, NQO2, NRIP1, NSDHL, NSMAF, NSUN2, NUCLEOLIN, NUDT1, NUDT16L1, NUDT21,
NUMA1, NUP153, NUP205, NUP210, NUP214, NUP88, NXF1, OAT, OBSL1, OCIAD2, OPA1, OTUB1, OXSR1, P4HB, PABPC1, PABPC1L, PABPC3, PABPC4, PABPC5, PABPN1, PACS1, PAICS, PAIP2, PAK5, PBRM1,
PC, PCBD1, PCBP1, PCBP2, PCBP3, PCID2, PCK2, PCMT1, PCNA, PDCD6, PDCD6IP, PDE4D, PDHB, PDIA3, PDIA4, PDIA6, PDXK, PEBP1, PEF1, PELP1, PES1, PFKFB3, PFKL, PFKP, PFN1,
PFN2, PGAM1, PGAM2, PGAM4, PGGT1B, PGK1, PGM2, PHB1, PHB2, PHGDH, PHKA2, PHLDB3, PIAS1, PIAS2, PIK3C2A, PIK3CA, PIK3CB, PIK3R1, PIK3R2, PIK3R3, PIK3R4, PIP, PKLR, PKM, PKP1,
PKP3, PLA1A, PLCB3, PLEC, PLOD1, PLOD3, PLRG1, PLS3, POF1B, POFUT2, POLD1, POLDIP2, POLR1A, POLR1B, POLR1C, POLR1E, POLR1F, POLR1G, POLR2A, POLR2B, POLR2C, POLR2E, POLR2H, POM121, POTEE,
POTEF, POTEI, POTEJ, POTEKP, PPA1, PPAN, PPIA, PPM1A, PPM1B, PPP1CA, PPP1CB, PPP1CC, PPP1R12A, PPP2CA, PPP2CB, PPP2R1A, PPP2R1B, PPP2R2B, PPP2R2D, PPP3CB, PPP4C, PRDX1, PRDX2, PRDX3, PRDX4,
PRDX6, PREPL, PRH2, PRKAA1, PRKAG1, PRKAR2A, PRKCI, PRKCSH, PRKCZ, PRKDC, PRKN, PRKRA, PRMT1, PRMT5, PROSER2, PRP4K, PRPF19, PRPF3, PRPF31, PRPF38B, PRPF39, PRPF6, PRPF8, PRPH, PRRC2C,
PRXL2A, PSIP1, PSMA5, PSMA6, PSMA7, PSMB1, PSMB2, PSMB5, PSMC1, PSMC3, PSMC4, PSMC6, PSMD1, PSMD12, PSMD2, PSMD6, PSME3, PSPC1, PTBP1, PTCD3, PTCH2, PTEN, PTK2B, PTMA, PUF60,
PURA, PUS1, PWP1, PYGB, PYGL, QPCT, RAB10, RAB11FIP5, RAB15, RAB1A, RAB33B, RAB39A, RAB3GAP2, RAB7A, RACK1, RAE1, RALY, RAN, RANBP2, RANBP6, RANBP9, RANGAP1, RAP2C, RASSF1, RASSF5,
RBBP4, RBBP6, RBBP7, RBM10, RBM12B, RBM14, RBM15, RBM15B, RBM22, RBM25, RBM28, RBM3, RBM34, RBM39, RBM43, RBM47, RBM4B, RBM7, RBMX, RBMXL1, RBMXL2, RCBTB1, RCC2, RCN2, RDX,
RECQL4, RELA, RFC1, RFC2, RFC4, RFC5, RGS3, RIPK3, RMDN3, RNMT, RNPS1, RO60, ROCK1, ROCK2, RPA1, RPA2, RPA3, RPF2, RPL10, RPL10A, RPL10L, RPL11, RPL12, RPL13, RPL13A,
RPL13AP3, RPL14, RPL15, RPL17, RPL18, RPL18A, RPL19, RPL21, RPL22, RPL23, RPL23A, RPL24, RPL26, RPL26L1, RPL27, RPL27A, RPL28, RPL29, RPL3, RPL30, RPL31, RPL32, RPL34, RPL35, RPL35A,
RPL36, RPL36AL, RPL37A, RPL38, RPL3L, RPL4, RPL5, RPL6, RPL7, RPL7A, RPL7L1, RPL8, RPLP0, RPLP0P6, RPLP1, RPLP2, RPN1, RPN2, RPS10, RPS11, RPS12, RPS13, RPS14, RPS15A, RPS16,
RPS17, RPS18, RPS19, RPS2, RPS20, RPS23, RPS24, RPS25, RPS26, RPS27, RPS27L, RPS3, RPS3A, RPS4X, RPS4Y1, RPS5, RPS6, RPS7, RPS8, RPS9, RPSA, RPTN, RRBP1, RRP1, RRP12,
RRS1, RSL1D1, RTCB, RTRAF, RUVBL1, RUVBL2, S100A11, S100A16, S100A7, S100A8, S100A9, SAFB, SAFB2, SAG, SAMHD1, SARNP, SARS1, SART3, SCN1A, SCYL2, SDC3, SDHA, SDHB, SEC22B, SEC23A,
SEC23B, SEC24A, SEC24B, SEC24C, SEC31A, SEC61A1, SEM1, SERBP1, SERPINA12, SERPINB13, SERPINB2, SERPINB3, SERPINB4, SERPINH1, SERTAD4, SET, SF3A1, SF3B1, SF3B2, SF3B3, SF3B4, SFN, SFPQ, SHMT1, SHMT2,
SIK2, SIN3A, SIPA1L2, SKA1, SKA2, SKA3, SKIC3, SKIC8, SKP1, SKP2, SLC16A1, SLC25A13, SLC25A3, SLC25A4, SLC25A5, SLC25A6, SLC3A2, SLC7A6, SLK, SMAD6, SMARCA4, SMARCA5, SMARCB1, SMARCC1, SMARCC2,
SMARCE1, SMC1A, SMN2, SMTN, SMURF2, SND1, SNRNP200, SNRNP27, SNRNP70, SNRPA, SNRPB, SNRPC, SNRPD1, SNRPD2, SNRPD3, SNRPE, SNRPF, SNRPG, SPAG17, SPATA7, SPIN1, SPIN3, SPINDOC, SPOP, SPRR1B,
SPTA1, SPTAN1, SPTBN1, SQSTM1, SRP14, SRP9, SRPK2, SRPX, SRRM2, SRRT, SRSF1, SRSF10, SRSF11, SRSF2, SRSF3, SRSF4, SRSF5, SRSF7, SRSF9, SSB, SSBP1, SSR1, SSR4, SSRP1, STAT1,
STAU1, STBD1, STIP1, STK3, STK38, STK38L, STK4, STRAP, STRBP, STXBP5, SUGP2, SUMO1, SUMO2, SUMO3, SUPT16H, SUPT4H1, SYNCRIP, SYNE1, SYNGAP1, TAB1, TAB2, TAF15, TAGLN2, TARDBP, TARS1,
TBC1D15, TBC1D2B, TCEAL1, TCF3, TCOF1, TCP1, TECR, TEFM, TENM3, TEX10, TF, TFG, TGM1, TGM3, THOC6, THRAP3, TIA1, TIAL1, TICAM2, TIMM44, TIMM50, TKT, TMC1, TMED1, TMED10,
TMED2, TMED7, TMED9, TMEM109, TMEM160, TMOD3, TMPO, TMX1, TNFRSF1B, TNPO2, TNRC6B, TOGARAM1, TOP1, TPI1, TPM1, TPM4, TPR, TRA2A, TRADD, TRAF2, TRAF6, TRAP1, TRIM11, TRIM21, TRIM24,
TRIM25, TRIM28, TRIM41, TRIM45, TRPV4, TSGA10, TSLIG3A, TSLIG3B, TSPY1, TSR1, TSR2, TTBK2, TTLL12, TTN, TUBA1A, TUBA1B, TUBA1C, TUBA3C, TUBA4A, TUBA8, TUBB, TUBB1, TUBB2A, TUBB3, TUBB4A,
TUBB4B, TUBB6, TUBG1, TUFM, TUT4, TWF1, TXN, U2AF1, U2AF2, U2SURP, UBA5, UBA52, UBB, UBC, UBE2L3, UBE2M, UBE2O, UBR4, UBR5, UBXN6, UGDH, UNC80, UPF1, USP11, USP24,
USP34, USP7, USP9X, VARS1, VAT1, VCL, VCP, VDAC2, VIM, VPS35, VPS45, VPS51, VPS52, VPS53, VPS54, VSIG8, VTN, WBP2, WDFY3, WDR1, WDR11, WDR18, WDR26, WDR45B, WDR48,
WDR5, WDR6, WDR62, WDR77, WEE1, WRNIP1, WWP1, WWP2, XPNPEP3, XPO5, XRCC5, XRCC6, XRN2, YAE1, YBEY, YBX1, YBX3, YES1, YLPM1, YTHDC2, YTHDF2, YWHAB, YWHAE, YWHAG, YWHAH,
YWHAQ, YWHAZ, ZC3H4, ZC3HAV1, ZC3HAV1L, ZCCHC8, ZNF207, ZNF326, ZNF510, ZNF516, ZNF638, ZNFX1, ZRANB2, ZYX

Gene set: EEF1A2
eukaryotic translation elongation factor 1 alpha 2. This gene encodes an isoform of the alpha subunit of the elongation factor-1 complex, which is responsible for the enzymatic delivery of aminoacyl tRNAs to the ribosome. This isoform (alpha 2) is expressed in brain, heart and skeletal muscle, and the other isoform (alpha 1) is expressed in brain, placenta, lung, liver, kidney, and pancreas. This gene may be critical in the development of ovarian cancer. [provided by RefSeq, Mar 2014] (NCBI Entrez Gene Database, 1917)
Link: http://www.ncbi.nlm.nih.gov/gene/1917
